Compound: GSK237701A
Species: Homo sapiens
Database: DSigDB
Evidence: kinase inhibitor profiling, GSK panel

Targets (5):
- NEK9 (NIMA related kinase 9): 8.42% of control activity at 1uM
- PDGFRA (platelet derived growth factor receptor alpha): -0.46% of control activity at 1uM; 11.81% of control activity at 1uM; 2.76% of control activity at 1uM; 12.71% of control activity at 1uM
- PDGFRB (platelet derived growth factor receptor beta): 4.67% of control activity at 1uM
- PLK1 (polo like kinase 1): 3.72% of control activity at 0.1uM; 3.18% of control activity at 1uM
- STK10 (serine/threonine kinase 10): 0.68% of control activity at 0.1uM; 11.95% of control activity at 1uM
